Term: epididymis
Species: Mus musculus
Database: TISSUES (Jensen lab), knowledge channel; confidence from 1 to 5
Description: A system of ductules emerging posteriorly from the testis that holds sperm during maturation and that forms a tangled mass before uniting into a single coiled duct which is continuous with the vas deferens.
Identifier: BTO:0000408
Parent terms: is a internal male genital organ
Aspect: BrendaTissueOBO

Genes annotated directly: confidence 4, UniProtKB-RC (10):
- Cst8 (cystatin 8 (cystatin-related epididymal spermatogenic))
- Defb12 (defensin beta 12)
- Gm45826
- Gpx5 (glutathione peroxidase 5)
- Napa (N-ethylmaleimide sensitive fusion protein attachment protein alpha)
- Ptges (prostaglandin E synthase)
- Rnf180 (ring finger protein 180)
- Spag11a (sperm associated antigen 11A)
- Spag11b (sperm associated antigen 11B)
- Susd2 (sushi domain containing 2)
